# negative regulation of ergosterol biosynthetic process

Organism: Schizosaccharomyces pombe
Source: Gene Ontology annotations
Aspect: biological process
Evidence codes: IMP mutant phenotype

Any process that decreases the frequency, rate or extent of the chemical reactions and pathways resulting in the formation of ergosterol.

Genes annotated directly (1):
- hhp2 (serine/threonine protein kinase (CK1 family) Hhp2): involved in, IMP PMID:24327658

Identifier: GO:0010895
Parent terms: is a regulation of ergosterol biosynthetic process; is a negative regulation of sterol biosynthetic process; is a negative regulation of alcohol biosynthetic process
Regulates: negatively regulates ergosterol biosynthetic process
